# UGGACUG

Organism: Homo sapiens
Source: miEAA, miRBase Seed family mature

microRNAs (2):
hsa-miR-1269b, hsa-miR-1269a
